GO term: Notch binding
Species: Xenopus laevis
Database: Gene Ontology annotations
Description: Binding to a Notch (N) protein, a surface receptor.
Identifier: GO:0005112
Synonyms: N binding; Notch receptor binding
Parent terms: is a signaling receptor binding
Aspect: molecular function
Evidence codes: IEA electronic annotation

Genes annotated directly: enables, IEA (6):
- jag1.L (jagged 1 L homeolog)
- galnt11.S (polypeptide N-acetylgalactosaminyltransferase 11 S homeolog)
- jag1.S (jagged 1 S homeolog)
- jag2.L (jagged 2 L homeolog)
- galnt11.L (polypeptide N-acetylgalactosaminyltransferase 11 L homeolog)
- jag2.S (jagged 2 S homeolog)
